Organism: Drosophila melanogaster
Source: Gene Ontology annotations
Aspect: biological process
Evidence codes: IMP mutant phenotype

Genes annotated directly (2):
- Pvf1 (PDGF- and VEGF-related factor 1): involved in, IMP PMID:24675716
- Tie (Tie-like receptor tyrosine kinase): involved in, IMP PMID:24675716

Further genes annotated to more specific terms (2):
- p53 (p53)
- hid (head involution defective)

GO term: regulation of cellular response to X-ray
Any process that modulates the frequency, rate or extent of cellular response to X-ray.
Identifier: GO:2000683
Synonyms: regulation of cellular response to X-ray radiation stimulus
Parent terms: is a regulation of response to stimulus; is a regulation of cellular process
Regulates: regulates cellular response to X-ray
Child terms with annotated genes: positive regulation of cellular response to X-ray (2)
